microRNA set: Thyroid lymphoma
Species: Homo sapiens
Database: miEAA, MNDR precursor

microRNAs (2):
- hsa-mir-221
- hsa-mir-222
